# ZNF432 (zinc finger protein 432)

Organism: Homo sapiens
Source: ChEA3 tissue library, pancreas
Content: genes co-expressed with the factor in samples of this tissue

Co-expressed genes (300):
ZNF841, ZNF440, ZNF554, WDR73, CENPC, SREK1, ZNF814, AKAP9, SCAND2P, N4BP2L2, BAZ2B, ZNF7, CLUHP3, ZNF808, ZNF224, ZNF587, ZNF266, ZBTB43, ZNF791, ANKS3, GOLGB1, ZNF544, ZNF600, REV1, GGNBP2,
ZNF419, ZNF789, RP11-1264N5.1, ZNF264, CYP46A1, TMEM67, RP11-252A24.2, DNAH7, ATG14, ZNF528, ZNF345, MDM4, PTBP2, CLK1, DNAL1, ZNF133, SLC25A16, NRDE2, URGCP, RP11-848G14.5, ZNF321P, RP11-419C5.2, RP11-454F8.2, ZNF529, ZNF154,
ZMYM5, NECTIN4-AS1, ZNF829, ZNF557, ZNF785, C3orf62, RP11-644F5.10, GTF2IRD2B, ZNF160, BRWD1, SRSF11, SDHAP1, LA16C-431H6.6, AC073657.1, CHD2, ZNF8, SMG1P3, RPP14, AC026348.1, FAM227A, GFOD2, ZNF701, TIMM23B, ZNF500, GTF2IP12,
ZNF292, ZNF383, SPDYE5, ZNF611, ZNF765, CFAP44, ELMOD3, FNBP4, SGK3, GABPB2, GTF2IRD2, INPP5B, PDE4C, LASP1NB, RP11-293A21.2, CCT6A3P, PCF11, AC006978.6, ZNF875, AP000769.1, CCDC144BP, EFCAB6, ZNF26, PCDHGA8, AC141586.5,
EFHC1, LUC7L, CFLAR, LRIG2, FBXW4P1, SZT2, SMG1P1, FCAR, CCDC57, ZNF417, POU5F2, SLC26A8, CASP16P, ZNF713, ZNF671, PLEKHM1P1, AC009060.1, CTB-159G17.3, WDR13, TYW5, CCDC157, ZNF101, ZNF552, MPV17L, ENOSF1,
PARGP1, NPHP3, EP400P1, ELF2, AC007347.1, ABCC6, ZNF766, BMS1P1, USP8, SPDYE16, SEPTIN7P2, ZNF586, ANKRD12, ZNF320, EPC1, RP11-288K12.1, AC004824.1, AC004824.2, SH3GL1P1, ZNF483, BLOC1S6, C5AR2, CH17-472G23.4, LHFPL5, NKTR,
GTF2IP20, RUNDC1, ZNF233, HERC2P9, RP11-333E13.4, SLC30A4, ZNF555, AC131263.1, RB1CC1, SFT2D2, ING5, C1orf167, DIS3L2, ZNF37BP, CDK13, CROCCP3, AC005086.2, RBM25, UBAP1L, ASPA, TCF25, E4F1, RP5-867C24.1, UBE2Q2P1, AMT,
CHMP1B2P, TRPM6, GPATCH2L, LRRC37BP1, LRRC37B, ZNF665, NPIPB5, DNAH1, KAT8, AC004953.1, ARL17B, ENPP7P8, SLC35A3, WHAMM, PRKRIP1, LMBR1L, YWHAQP5, ZNF280D, SPATA6L, NAIP, AL365202.1, TBC1D8B, SPDYE1, SFSWAP, ATP9B,
RP11-506H20.2, AKAP8, RP11-526A4.1, ZNF274, CATSPER2, AGO3, MIPOL1, LRRC2, ZBTB8A, ZNF283, MAN2C1, GCC2, RP11-568K15.1, BCLAF1, ERN2, AL049794.1, AC093838.4, INSL6, USHBP1, AP000347.2, TANGO2, C2orf92, GUSBP2, KCNK6, RPAP2,
NPIPB3, BTBD19, TTC21A, AL354822.1, NRIP2, IFT122, RP11-206L10.2, ZNF347, DNASE1, DRC3, SLC12A9, SETD4, PER2, BDP1, NBPF11, TSPYL2, CCDC200, NOPCHAP1, METTL21AP1, RP11-124L9.1, ARID4A, AP002962.1, FCSK, BIN3, CCDC40,
KDM5A, KLC1, CENATAC, ZNF587B, ZNF3, GSG1, RP11-141C7.2, CLK3, ARID4B, POLR2J3, SLC60A2, GGA1, GK5, MSH5, TSLIG3C, CYP3A5, SHPRH, ZNF83, RDH13, AGAP5, ATG12P2, AL691477.1, P2RX7, RP3-449O17.1, ODF2L,
SPDYE10, OR7D2, AL596220.1, GSDMB, PCSK7, FBXW12, ZNF714, ESCO1, SYNE2, TRIM52, BPTF, ADAMTSL3, NEIL1, AGAP4, ZNF439, HINFP, BICDL2, ZNF773, RBM5, POLR2J2, GPR82, BOD1L1, LRRC37A2, FAM106A, NPIPA1
